Thyroid hormone levels
Homo sapiens, Harmonizome dataset GWAS Catalog SNP-Phenotype Associations

Link: https://www.ebi.ac.uk/gwas/search?query=Thyroid hormone levels
Set type: phenotype
Association: gene-phenotype associations by manual GWAS curation
Measurement: genetic association by data aggregation from genome-wide association and other genetic association studies

Genes (12):
- PDE8B (phosphodiesterase 8B)
- DIO1 (iodothyronine deiodinase 1)
- PDE10A (phosphodiesterase 10A)
- LHX3 (LIM homeobox 3)
- NFIA (nuclear factor I A)
- LOC101928337
- PRDM11 (PR/SET domain 11)
- ABO (ABO, alpha 1-3-N-acetylgalactosaminyltransferase and alpha 1-3-galactosyltransferase)
- NRG1 (neuregulin 1)
- LINC00609 (long independently transcribed non-coding RNA 609)
- GLIS3 (GLIS family zinc finger 3)
- LPCAT2 (lysophosphatidylcholine acyltransferase 2)
